Organism: Homo sapiens
Source: Enrichr library CellMarker 2024
Set type: marker genes of a cell type
Resource: http://bio-bigdata.hrbmu.edu.cn/CellMarker/

Genes (18):
CD19 CD24 CD27 CD38 CXCR4 FCER2 GCNT1 HOXB2 IL21R IL4R MS4A1 PCDH9 PLPP5 SATB1 SEMA4A TCL1A TCL1B YBX3

Gene set: Naive B Cell Blood Human
